negative regulation of microtubule polymerization
Dictyostelium discoideum, Gene Ontology annotations

Any process that stops, prevents, or reduces the frequency, rate or extent of microtubule polymerization.

Identifier: GO:0031115
Synonyms: down regulation of microtubule polymerization; down-regulation of microtubule polymerization; downregulation of microtubule polymerization
Parent terms: is a negative regulation of microtubule polymerization or depolymerization; is a regulation of microtubule polymerization; is a negative regulation of protein polymerization; is a negative regulation of supramolecular fiber organization
Regulates: negatively regulates microtubule polymerization
Aspect: biological process
Evidence codes: IDA direct assay

Genes annotated directly (1):
- pfkA (hypothetical protein): involved in, IDA PMID:10026266
